# telomeric loop disassembly

Organism: Xenopus tropicalis
Source: Gene Ontology annotations
Aspect: biological process
Evidence codes: IBA biological aspect of ancestor

The telomere maintenance process in which telomeric loops are disassembled to permit efficient telomere replication.

Genes annotated directly (1):
- rtel1 (regulator of telomere elongation helicase 1): involved in, IBA

Further genes annotated to more specific terms (1):
terf2

Identifier: GO:0090657
Synonyms: T loop disassembly; t-loop disassembly
Parent terms: is a telomere maintenance
Child terms with annotated genes: telomeric D-loop disassembly (1)
